Organism: Homo sapiens
Source: Gene Ontology annotations
Aspect: cellular component
Evidence codes: IBA biological aspect of ancestor

Genes annotated directly: part of, IBA (6):
NUP35 NUP54 NUP62 NUTF2 NXT1 NXT2

GO term: nuclear pore central transport channel
The central substructure of the nuclear pore complex (NPC), through which nucleocytoplasmic transport of RNAs, proteins and small molecules occurs. The central transport channel is filled with FG-nucleoporins, which form a selective barrier and provide a series of binding sites for transporter proteins. Characterized S. cerevisiae FG-nucleoporins include Nup159p, Nup145Np, Nup116p, Nup100p, Nsp1p, Nup57p, Nup49p, Nup42p, Nup53p, Nup59p/Asm4p, Nup60p and Nup1. Characterized vertebrate FG-nucleoporins include Nup214, Nup98, Nup62, Nup54, Nup58/45, NLP1, and Nup153.
Identifier: GO:0044613
Synonyms: nuclear pore central channel; nuclear pore central plug; nuclear pore transport channel
Parent terms: is a nuclear protein-containing complex; part of nuclear pore
